Transcription factor: SOX21 (SRY-box transcription factor 21)
Species: Homo sapiens
Database: ChEA3 tissue library, upper GI
Content: genes co-expressed with the factor in samples of this tissue

Co-expressed genes (300):
ECT2L, C11orf16, XXBAC-B562F10.12, CCDC78, LDLRAD1, UBXN10, GJC3, TRNP1, PMS2P10, SERTM1, RPS24P17, RP11-10L12.2, KRTAP1-5, PPIHP1, TMEM240, CDS1, LIPN, RP11-719K4.3, XXBAC-BPG181M17.5, ABCG4, NF1P12, OR5C1, PERP, RP11-447H19.3, CTD-2647E9.1,
RP11-554L12.2, CDHR4, MTCO1P14, RP11-568G11.4, DRC10, GS1-44D20.1, KLHL10, SLC25A5P2, UPF3AP1, EIF4A1P9, NXF3, SPAG6, RPS2P55, EPB41L4B, RP5-837I24.1, TCEAL6, RP11-613E4.5, RPL14P5, CXCL13, CAPS, NAXE, BRD7P4, RP11-140L24.4, CFAP210, C4orf50,
FKBP4P1, TEKT4, CFAP73, FXYD3, TMEM231, RPL6P8, PDSS1P1, CD24, PPP1R26P1, ELL2, FCGR2A, AFDN, ZBTB7C, TMEM121, LRRIQ1, DNAH6, CES1, MRPL23, AGR3, ALG1L1P, RP11-889L3.4, AGBL3, MAGEA2, HYDIN, CLXN,
CXCR1, RNF43, ANKRD66, ZNF516, KATNBL1P6, MS4A14, ASXL2, BCL2, RP11-54D18.4, CFAP43, CDHR3, RP11-355K23B.1, CYP2D7, DNAAF1, ALOX15B, EXOC1, MORN5, ARMC3, CD164L2, RPS10P3, SELPLG, NPHP1, RLIMP2, AC026348.1, NPY1R,
SAXO4, RP1, ATP1B1, CCDC190, FABP6, TMEM190, KIF27, AADAC, ZBBX, ADGB, HSPE1P25, UBN1, AC009950.1, ZMYND10, DNAH10, CFAP57, STOML3, ABHD13, RP11-307I14.2, VMA21, RBM47, TC2N, RHPN1, RASSF5, TMEM174,
RP11-288K12.1, DYNC2I1, MYH13, TTC39A, KRT8P11, ACOX1, SNX25P1, FRG2, SLC5A4P1, CIPC, SETP21, IGHV2-70, RP11-175P19.2, RP11-298A10.1, CCDC88C, AKAP9, CALM2P2, NPM1P52, CIB4, PRKCH, CIMIP1, RP11-481N16.1, DNAH7, DTHD1, KIAA1217,
RP3-468K18.5, DYNLT4, ZNF859P, RP11-680G24.4, CIB1, CKB, CCDC47, RPS23P10, LRRC10B, DDI2, ATP6V0A4, DNAI1, HHLA2, KLB, CFAP91, CTD-2207O23.3, TMPRSS13, DNAH9, EFHC1, TDRD10, CIMAP3, RSPH10B, ZDHHC1, NME5, CBX3P1,
RP11-340E6.1, CLIC4P1, RPS4XP18, CCDC17, CIMAP1B, MAP2K4, IL13RA1, IGKV2D-29, TP73, DNAH12, BEST4, CRISP1, AK7, RP11-21M7.2, ATP13A4, PDCL3P4, AC006011.4, OTP, ANXA11, LRRC71, PDZK1IP1, RP11-569D9.5, RP11-252O18.3, RP11-561C5.4, TSGA10,
VWA3B, NLRP14, PRSS30P, HIGD1A, PTRH1, RP11-407N8.4, RHOV, RPS17P14, PGAP3, SPMIP6, HNRNPCL1, GPR156, DNAI4, RAB25, SNTN, CGA, CST6, CYP2C18, CFAP47, TEX101, CTPS2, AC000081.2, ANKRD34C, ANKRD30BP2, DZIP3,
PPY, LRTM2, TCAIM, CLINT1, GIPC1, CELF1, SCML1, EFHB, CFAP126, ST6GALNAC1, CFAP95, RP11-35D5.4, CAPSL, C1orf146, VWA3A, MLST8, RSPO4, LRRC23, POLR2D, ITGB8, CIMIP2A, ODAD4, ZPBP, RNASE4, FDPSP3,
TRPV4, RP11-444E17.6, RPL19P18, ANKRD30BP1, ENTPD2, NEK10, IQUB, AL928654.7, TACR2, RHBDF2, RP11-17M15.2, COX4I1P2, ANKRD36BP2, PDCD6IP, RGL2, RPSAP9, VPS13A, CR848007.5, CR769776.3, USPL1, MAT1A, CFAP44, CEP104, ZDHHC21, BCAS1,
RPL3P5, DYNC2H1, TTC9, PDXP, AKR1B10, AFTPH, TMPPE, NEK5, RP11-175B9.2, RELCH, WNK1, TPRN, LTF, LEKR1, FAM135A, FAM181A, DNAL1, TMEM151B, RP11-83M16.4, SLC16A6P1, LRRFIP1P1, ZNF646, MAPK15, RP11-229A12.2, FSD2
